skin (part 2 of 2)
Homo sapiens, Harmonizome dataset TISSUES Text-mining Tissue Protein Expression Evidence Scores

The integument of an animal (as a fur-bearing mammal or a bird) separated from the body usually with its hair or feathers. (BRENDA Tissue and Enzyme Source Ontology, BTO_0001253)

Set type: tissue
Association: protein-tissue associations from automated text-mining of biomedical literature
Measurement: association by text-mining

Genes, continued:
RHAG, EGLN2, GNG7, GYS2, PARD6B, SPAST, AURKA, PDS5B, ZMYND10, MAN2B1, FAAH, ENTPD2, HSPB8, HRC, NOS1, ADSS2, TCEA1, SNN, GRIA2, UNC5B, PFN4, DRC11, ARHGEF7, MED22, CYB5B,
MAPKAPK2, C1QTNF5, WAPL, LGALS9, NOX4, SEMA6C, ACER1, ABCF3, ABCF1, KRT28, KRT27, EIF4A2, EGFL6, KRT26, ABCD4, NPNT, ENPP2, TCF12, MMP21, NIBAN2, IFIT2, KLHL20, CSE1L, ATF2, ABCE1,
HAUS3, ECM2, PDCD6IP, FOXQ1, DBF4, HOXB6, KRT73, RPL5, PCDHB16, FZD5, PSMD14, VPS16, RAB37, PPP1R14B, CIMIP1, ADAM15, FAM120B, SKIDA1, LGALS12, DEFB127, DNAJA3, CD47, ITGA10, UPRT, GLYAT,
AXIN1, BARX2, BRMS1, KISS1, BRMS1L, SH3GLB2, ZNF224, MAGEA1, NEU3, SBK1, CCNF, LCE3D, PLEKHM3, MCL1, IGF2BP1, MGMT, IFNA4, CDK10, ZNF74, BMP5, BANP, NUBPL, UBE2D3, TNFRSF10A, GAS1,
CDK2AP2, IGSF8, NME3, NME4, HLA-DQA1, CASP2, GCSH, CALY, ZDHHC21, FABP9, ASB6, MGAT3, RASEF, TOP1MT, CTC1, KIR2DL4, PNPT1, TFAP2E, KRTAP19-3, ALCAM, PLIN5, XAF1, CNGA1, ARL6IP4, ANTXR1,
MT1A, HNF1B, ENDOG, ARF6, MPG, PMS2, MCRS1, IFRD2, RAD23A, ENPP6, HDAC3, B4GALNT1, AP1S1, MSRB3, DEFB105B, SLC4A1, ANXA11, GPRC5D, AKAP8, CDK9, GCAT, RBM12, EDN2, MOCOS, DDX19B,
FOXL1, CRHBP, MRPS33, WNT16, GBX1, PTP4A3, HMGN2, ADAM23, FLVCR2, BLTP1, SIK2, DHDH, PMAIP1, POLR1E, BMAL1, CRYBG1, NDUFA9, CALHM6, CD226, STK17A, BAGE2, FOXN3, ATP8B3, CASP6, DEPTOR,
GATC, ARHGAP1, SMOC2, HS2ST1, GALR3, LINS1, ST8SIA1, NAT1, CENPF, IKZF4, FNDC1, RPS27L, ABCB8, RUVBL2, CDH20, CCR4, ITSN1, CDCP1, ILKAP, NME1, SYVN1, SLC30A1, GALK1, ALDOA, TSPEAR,
PTRH2, CTBP1, ANAPC1, CDK7, HNRNPH3, GPC4, DCAF7, BCL2A1, EPHB4, MYO1B, RAD17, TAPBP, PKNOX2, LTBP3, ZC3H4, SPRR4, APBB1, ATRAID, ALS2CL, HOXC11, ARHGAP35, ZNF222, EPN1, GPRC5C, ID4,
CEACAM1, ANGPT2, DGAT2L6, KRT40, ASB17, EFNA1, DDX56, KLF16, NEGR1, MAFB, NBPF10, CWF19L1, SH3GL2, ZMIZ2, MRTFA, EIF3C, PKD1, SEC16B, TMEM18, FAR2, MTIF3, PLK4, ATIC, NCAPG2, NCAPH,
DPH3, SLC44A5, TMX4, BAG4, CABCOCO1, MAGOH, EIF3CL, CHPF, AKT3, USH2A, SOCS5, IFNE, FGF21, LYPD2, REPIN1, BLM, ABCA9, HSPA1L, LZTS1, SLFN11, GSDMC, FABP7, RPL14, HOXD11, FOXL2,
MARF1, FLNB, ZNF287, SPRY2, DTYMK, TCF20, CNKSR3, ST20, R3HDM2, TFDP3, WDTC1, THAP5, PRDX1, CYP4A11, ZNRD2, DOCK3, COL21A1, CADM2, PXDN, CDKN3, VILL, BCL3, BMF, MCM6, STX7,
SDCBP2, KREMEN1, ANKRD6, TANC1, ENY2, HSD17B13, PLCD1, CD2AP, CASP10, IL6ST, ZC3HC1, EPHA3, SEPTIN6, CARMIL2, NXPH4, SIN3A, PRP4K, ASB10, CD70, GORAB, TRIM6-TRIM34, TRIM34, TLK1, SH2B3, GIP,
SORBS1, TRIM14, SAPCD2, RAB33A, PCDH1, GYPC, EIF4A1, TEC, CDCA7, DHRS1, RECQL5, TNFRSF25, CRPPA, FAM220A, RAB23, FGF22, KBTBD2, H2BC26, H2BC18, H2BC9, RFC5, DPP9, H2BC5, CDC20, KIFBP,
THRA, UBE2M, STK4, TRPC1, PBK, TXNIP, METRNL, CRISP1, RAB12, RASL12, PMVK, IQGAP1, SRSF2, PLPP3, NMT2, PIMREG, MAP4K5, NNT, MFN1, LIPI, PRKD3, RFC4, MORF4, CHKB, IRF9,
BST2, GTF2H4, CPEB4, JAM3, ETV4, TRAPPC8, ACP7, MED13, NLRP2, CRACR2A, TUBBP5, NOP2, RIPK2, FUT5, CPXM1, TTLL7, HKDC1, INSIG1, CERS6, DPP8, NAA80, DNAH5, OR10A4, LOC102724852, BMP8B,
DEGS2, EPB41L4A, CXCR5, PRPF39, PSMB2, MIR19A, RXRG, MAGOHB, DVL2, RPS21, ARHGAP22, HSP90B1, IBSP, ARHGEF19, TUBBP1, QNG1, PIAS4, RAD52, TMTC3, UNC119, MAGEA6, C1QTNF9, GNPDA2, CRIP1, NRCAM,
CDH19, TRAK1, PHRF1, IL2RG, CUL5, GPRC5B, LBX2, PPP2R1A, ORAI1, CST11, RSPO3, DDR2, DDX43, PANX3, CERS1, SSTR5, CD79B, XPO5, EFNB2, DOCK11, RNF138, PLK2, GNGT1, CCDC3, RIN1,
ARIH2, UTF1, PELO, HTN1, YWHAB, SNRPE, NPY4R, MIR221, PGM3, UNC50, BTG2, SNAI1, BHLHE40, MSRB2, HCAR1, IGLV3-19, P4HA3, KRT39, CSF2RB, DIO2, BHLHE41, SERTAD4, PCYT1A, MCHR2, CA11,
AMHR2, POC5, TARBP1, TADA3, SLC33A1, SIGLEC10, RGN, CLRN1, MCTP2, H2BC11, CYTIP, MIRLET7C, TAF6, EPHB2, UNC5C, MYL9, ARHGAP27, RAB13, DNM1L, NLRC5, SLC52A2, TLE5, IRAG1, CLEC4A, CDC25B,
IL10RA, CEACAM6, H2BC1, PHAX, RILPL1, PRAME, TXNRD1, AARS1, TBC1D10A, CTDSPL, GPM6B, SUPV3L1, SMOC1, UBL7, CERS3, NDRG2, ABCC4, QPCTL, SLC37A2, MIRLET7E, UQCRC1, MAN2A2, PIK3C2G, MBL2, H2BC7,
H2BC4, CDK13, KCNRG, SLC2A11, PREX2, TIGAR, CA14, CCDC6, CAPN3, SQLE, NCR1, TRPM7, ACVR1B, FZD4, CNNM1, COL12A1, NGEF, ZFYVE16, RAD18, FLNC, TOX2, DNASE1L1, SARNP, CHMP1A, GTF2H5,
HPS4, INHBA, RPL36A, DDX17, CLASP2, DDX60, DFFA, LINGO2, AZU1, PDCL, OTUD7A, IL4I1, HELZ, ASB2, FGF13, RAB17, ACSBG2, SRP54, GIPR, OR2H2, TLE4, RPS13, ENOX1, MYH7, MOB2,
RMND5A, NEUROG1, RPL21, NRF1, HSPBAP1, GSE1, RHOJ, CRNKL1, EXOSC4, MTFP1, C19orf48P, IL36A, UBE3C, ARID4A, CSHL1, CDH7, OIP5, LILRP1, KDM5B, WNT3, AIG1, LRP4, SPAG11A, CHCHD7, DEFB107B,
IDE, CTAG2, NABP1, MMACHC, WIPI1, RPL9, G0S2, COL4A2, RAB3A, PNPLA4, KTN1, MIR107, CIT, HOXC10, AOC2, MAP2K6, BATF, NDUFA13, E2F7, WDR76, PSG9, IL26, ALMS1, TMIGD2, TBC1D16,
RBBP7, MFN2, UGT1A3, ACADM, FZD10, PDE3B, PARP2, MPZL2, RFC2, HIPK2, IFNA6, RPL10AP3, AHSA1, RDX, THTPA, IFNAR1, ULBP2, CDC37, VBP1, RGS16, AAMP, CSGALNACT2, GALNT1, CENPV, RGPD1,
CERS4, SCD5, CCNC, DOT1L, USP13, TAFA4, SPMIP6, PROM2, AFF2, HOXA4, LIMA1, TSPAN8, HOXD4, CIC, CHMP4B, MARCHF2, BRD4, NANOS2, LOXL2, MSRB1, PLPP7, ABCA10, INPP5E, MSH5, MGST2,
ABCD3, PIK3C2B, WSB2, ZNF254, CLDN10, KPNA4, SLC25A29, PALD1, CUL4A, SOX15, TNFSF12, DEF6, TCOF1, PAPOLB, TNFRSF10B, RPL36AL, DBI, TEP1, CLEC4E, HES1, IRAK4, ERF, IER5, RACGAP1, NLK,
RPS18P12, PRSS12, PPIC, RPL10A, RBM15, CXCL16, CAMK1G, SPI1, HRG, DUSP16, MVB12A, PRIMPOL, POLR1A, TSSK6, IL13RA1, TICAM2, TRAF7, HYAL3, KLRG2, SEMA6B, TNFRSF10D, CLEC2L, CLTC, COBL, ELP6,
DTL, DNAJC4, PHLDB2, NRP2, KLHL41, GABRB1, ZNF12, NPY1R, PKD1P6, ARHGEF16, NETO2, ROCK1P1, PGAM1, VEPH1, SLC25A4, CELSR1, ADGRF4, APBB1IP, HSPA5, HOXC4, MDM4, HAUS1, G6PC1, TIPARP, MEIS2,
IFNA21, PCDHGA10, BCAP31, TEX101, APLP2, EPB41L4B, RAPGEF3, RECQL, GATA4, SOX21, MESP1, RNH1, USP18, BZW1, BMP8A, SEMA4C, MAGEA4, SLC25A18, PAK2, GALR2, GLIS2, RPL35, ELAVL2, CSNK1A1, PPP1R3B,
SCNN1A, PSMA3, SKA1, RHEB, CUX2, ST8SIA6, SENP6, TNFSF18, OPRPN, CTHRC1, EPHX3, GIPC1, MAP3K1, TAP2, DLEC1, REC8, SMARCE1, RBMX, WNT11, CYP4F11, ESRRB, RGMA, HPGD, ITM2B, PKDREJ,
LY6D, HHIP, WWC1, TM9SF4, VPS35, CHGB, SNX16, TRIM2, TSPY1, REG1B, DDT, TTK, IFNA17, HMGCS1, WRAP73, OPN1SW, SRXN1, SYNJ2BP, RPL18A, CINP, SH3D19, MORF4L2, FDX1, UBQLN1, MAN1A1,
CYP4A22, CHDH, HNRNPAB, KIF25, SSR3, P4HA2, SARDH, MARCHF4, RCE1, CARM1, RORC, RPS27, SLC29A3, NUP88, TRRAP, DUOXA1, SPRED3, RAB25, KIF4A, NAALADL2, UBA2, BEAN1, KMT5A, RBMS1, MAGEA2,
SSX4, DGKZ, SSX4B, TSEN2, GAGE12I, RPLP1, PHF19, PLAUR, PSMA5, MYSM1, TOP3B, CLK1, GLRX2, NUF2, USP15, NXF1, PSME4, MRTFB, WDR1, PIM2, ULBP3, NUAK2, EIF1, TOR1A, PATE1,
HIC1, SV2A, MAGED1, U2AF2, SNAI3, GPRC5A, ASIC2, SYNPR, SPRY1, CMTM5, TSBP1, NOL9, VDAC2, MFSD1, TBC1D20, POP4, FAM20C, RPS2, NAT8, EBF4, SLAMF1, MEIS1, CPA2, GPR174, SLC22A3,
AQP2, PTPRG, EXTL2, HAVCR2, ORC6, A2M, SSX1, PMCH, CDY2A, RLBP1, SLC22A2, BIRC6, USH1C, EDEM1, TRAF4, ING3, TOMM20, FCGR2B, NKX2-8, SH2B1, IPO8, CRYM, SCUBE3, SVIL, SLC35B1,
CA12, COL22A1, SYN1, KCTD1, PTX3, MEG3, ATP6V0A2, ZNF83, TEAD2, PRDM7, ROPN1, ACSM1, WDR62, DERL3, H2AC14, H2AC7, NEK11, H2AC12, PLAA, H2AJ, CPT1A, TSPY3, TSPY10, MACROH2A2, PAK5,
H2AC17, H2AB1, H2AB2, H2AZ2, MAP3K8, H2AC11, SAE1, GRIK1, TSC1, GINS1, PCOLCE, STK33, H2AC8, H2AC4, NREP, MED30, DEFB104A, ABCC2, RPP40, PLAG1, PRSS30P, SH2D1A, LBX1, SCNN1D, CYP20A1,
NT5C3A, SF3B1, MACROH2A1, HTN3, UBE2D2, INHA, BNIP3L, ZNF652, P2RY11, PPAN-P2RY11, SCAND2P, CRB2, HCCS, LIPA, CDC42EP3, BPIFB2, DROSHA, NEDD9, CD177, ZFP42, GP5, PMF1, ADCY10, PLXNA4, SYT16,
PDZD4, SYNJ1, ASTL, GJA4, VAMP7, GGT6, GNA12, ECE2, NUP50P1, IFI35, TSR2, ADORA3, LEFTY1, GPR4, PITRM1, GGTLC1, RPS6KA2, CXXC5, ST7L, SHROOM1, FANCC, SSR1, PDZK1IP1, GNMT, HNRNPL,
GDF3, RAB5B, TP53BP1, CHRM3, NSD2, CYP2U1, RAD54B, S1PR2, CDK18, MAGEH1, PPIF, EYS, HR, SLC30A3, NFE2, GINS2, PIWIL1, SHOX2, AKIRIN2, RPS14, GGT5, ALX4, FOXK2, PTGES3, USP25,
KIAA0586, GGT7, UGT2B17, BAMBI, FBXW4, GAGE1, NUP50, ZNRF3, NPAS4, NFYA, RBBP4, AP1S2, MYO1E, CTRC, SUN1, SEMA6A, HLA-DQB2, ERO1A, DDIT4L, PDLIM2, UPK3B, MXI1, NUP93, CTSF, MSMB,
SEC23A, PPP1R14C, MATN4, GRB14, TNFRSF17, SLC22A1, RAB3D, JPT1, STOM, GRM5, F8A1, F8A2, RPS18, MYH11, RGS19, ICMT, ATP5PF, PARG, MAT2B, NETO1, EXT1, PIK3R5, DAGLB, NRG3, ACIN1,
MEP1B, MAP3K20, TNFRSF18, CHRM4, KRTAP2-1, UTRN, IGSF11, MMP16, MEP1A, EPB41L5, INCENP, EIF3F, SLC1A1, BEST4, MIR363, P4HA1, LEPROTL1, ATP6V0A1, PTGES2, SUMO3, MYRIP, HSD17B2, FGF20, HIP1, GOSR1,
ZNF397, ZNF384, TMPRSS2, RHBG, CIP2A, FADS3, RGS3, BBS10, DBN1, CHD1, STRAP, XYLB, CDC50B, LRP10, KCNIP4, AQP1, TPP2, ST6GALNAC5, HYOU1, IRX6, PSMA7, GPRASP1, ITGA11, NSUN5, CDC7,
EIF2AK1, SPHK1, MEST, UBAP1, CAPZB, BUB3, MTRR, GPSM2, MT4, BCO2, LLGL1, IMMP2L, GGA3, KCNA4, MAP3K15, AKAP12, POLDIP3, MIRLET7B, PPM1K, TSR1, EPS8, RDH5, TRIM31, TMOD4, CLCN2,
TBATA, PTGR2, ACSM2A, ASPN, RALGDS, GPR55, GGCX, IMPDH2, XPNPEP1, PRDX3, SLC12A2, PIK3C3, PDK4, GPR19, PMP2, CNTLN, KDM7A, NFRKB, CLEC3B, TDP1, VPS13D, CCN6, GPR18, ORM1, INSC,
CDCA2, ART5, ELP5, IL21, GRM8, SERTAD1, SNAP25, ADIPOQ, ZNF804A, MOAP1, STIM2, LAMC1, HNF1A, NXN, NAA10, ELOVL2, IFT88, SMPD3, SLC25A1, SGF29, ESM1, PDCD1LG2, RHCG, EPHX1, SYNE3,
GTSE1, ERAL1, ACOX1, AGR2, SLC26A6, GSDME, ATP10A, PLA2G2A, AVIL, TAGLN, SLC4A3, GML, PDE4DIP, ST6GALNAC3, STIM1, PRSS38, SSR2, PLEKHA7, ADGRG1, PODN, GLCE, SELENOM, PDIA6, ARID3B, PPP1R15B,
DCX, RNF19B, ZNF174, PTPN21, OR6B1, CHRNA7, RAB11FIP4, ACSS1, GPC6, GALNT17, PAX4, SEC23B, USP5, OSCAR, NRIP1, NEDD4, DOCK10, CATSPER1, PIP4K2A, SSX3, GPHRB, CXCR6, JKAMP, FCGRT, LIPC,
SLC2A4, SFI1, SLC24A1, CDK5, FAT3, SKOR1, DHRS2, GAS2, ADH4, SAMD8, MAGEB3, RXFP1, FOXK1, FANCI, RALY, AKAP1, PIK3R3, NDRG1, SCX, MMRN2, PAX9, ZW10, RNF7, YWHAQ, CFAP410,
PNMA6A, SLC25A11, EVI2B, SEMG1, HJURP, RPGR, SEMA3C, ACOT13, NAALADL1, OR2B2, GAD1, CAMK2G, STK38, CAPZA1, MRFAP1, ZNF407, DLG3, STX12, PDGFRL, PPRC1, EEF1D, SLC30A7, BCAT2, IMPA1, GPHRA,
MVP, PANX2, NAGPA, FKBP10, GALNT6, ACSL5, DGUOK, BIN1, DIDO1, MTF2, PCSK2, EXTL3, MED25, PPM1A, SORBS2, CPN1, ALG1, PCYT1B, AIMP1, PIAS2, CHST15, BCL7B, ZNHIT2, SLC26A3, ABI1,
ACAT2, PRDM1, GJA8, GBX2, BATF3, MUSTN1, SNX13, IER2, POLR2G, ING4, UBD, PDE4C, PPM1M, DUSP4, AGR3, SPNS2, MIA3, PPP1R14A, SSX8P, ASF1A, CIRBP, BHMT, RND1, ZBTB46, F11,
NSMCE2, CAB39, ITIH3, TBXAS1, PCDH18, CCN5, ZMYND8, ATP5F1B, TUBB1, APOBEC2, UBE2K, SP2, ACOT12, RPL23A, NMRK2, SSX6P, GPR87, MORC3, ABCA6, CHD4, RALGAPA1, LRPAP1, RAP1GAP, ANXA7, HSF2,
ZBTB16, RPL27A, SOBP, NDUFB7, CCKBR, IFI44, SAP30, UFM1, MPEG1, ADGRL2, PPP1R12B, PILRB, P2RY6, UGT8, CBX1, PIGR, PTPRU, IRF8, AURKAIP1, FABP2, PFDN5, ERBIN, C21orf91, CWC15, AKR7A2,
DLK2, HTRA1, TNFSF13, H2AC6, LEPROT, LMLN, HOXC6, RAPGEF1, NUCB2, RNF139, TSG101, DEPP1, CASD1, RRH, UGT2B10, CACNB2, STMN1, YRDC, SCNN1G, MIR17, GCK, PLAC8, AGA, RPS6KA3, PROC,
PADI4, HEMK1, PAM, ACD, AMOTL2, RHOV, PCDH11Y, GJC3, SMAD1, SLC28A1, NT5C, PKD1L3, WDR83, SLC75A1, RANGAP1, BUB1, PLA2G3, RUBCN, ZBTB10, IL36B, HBP1, TUBA1B, MXD1, ATG7, PRDM10,
SLC32A1, LOXL3, NRBF2, CSN3, MAU2, INMT, PLD4, MSTN, CTAG1A, VWA5A, AHCYL1, FAS, TIRAP, KCTD15, SEMG2, ATP5PO, CCL28, ABCC3, CDKN2D, KCNJ1, PON3, SPEF2, PTPRZ1, CBX2, KLK2,
GNB5, NOP53, PCDH11X, MIR197, IFNA8, ATP6V1D, RAB4A, NR2E3, P2RY10, EXOSC9, NR5A1, CST2, ACSM3, FPGT, MIR186, LRRFIP1, NAP1L4, SYT12, PLCB2, ASXL2, SRSF9, ZFP36, SIVA1, PIK3CB, MAL2,
GKN1, AK7, LOXL4, HHEX, ADCYAP1, MIR100, SUPT5H, RPL29, HNRNPA2B1, DGCR6, FERD3L, PAICS, SYT11, ACO1, CD8B, GNAT1, B4GALT7, PHF20, TSNAX, GABPA, TDRD6, TAS1R3, SIM1, LFNG, PRKACA,
SSH3, PTGR1, ATP1B2, FAM215A, CTAG1B, PMM1, SFRP2, ISG15, RHBDF2, ETS2, SH3GLB1, FBXO33, SDC3, OGN, PNRC1, MLLT6, MGLL, ATP1A4, LRRC26, DBP, AGTR2, MED6, GRIA1, MYCN, EPB41L3,
NBEA, RPA4, IGFL2, PSMB10, SPRR2B, HIBCH, POPDC1, CEP55, PCDH8, TNFRSF8, SLC39A7, MPDU1, MOB1B, OPN5, CA8, GDF9, OSTM1, DGCR2, PRPF19, SPTLC1, CSAG3, CSAG2, DEFB106B, GJB1, CUL2,
TPSAB1, UBR2, CSMD1, FAM120A, IGHG1, CLDN12, GNAL, DHRS3, MLLT3, SLC25A10, CSH2, SUGCT, TFF1, ARID5B, PA2G4, RASSF9, TUBA1C, ACER2, CYP4F3, GPAT4, METRN, ATP13A3, TUBB2A, HM13, NDUFAF2,
GNAT2, POMK, TXK, PSMC3IP, MGAT4B, NAA20, CDY1B, THADA, MED21, KLRC1, NUB1, SLC39A5, DFFB, TNFSF9, IRAK2, KRT6C, PTGIR, JAM2, ANO9, FAXDC2, CDK5R1, RERE, SLC16A1, CNN1, CBLC,
HRH2, OAS2, PCDH7, MAMDC4, PIAS1, PCDH9, SLITRK2, CAPN2, SSX5, EIF5A, RPL22, MT1B, YWHAG, MAP1B, CKAP4, GPR160, WDR13, GSTA5, NHLH2, DYNLT1, GMPR, REG1A, WDR46, HEXD, SLC23A1,
DUSP7, AFF1, FCGR3A, KLHL2, ACTN1, UGT2B7, FAM53B, CES1P1, NFE2L3, LY6K, BRD2, KCNC4, PCDH17, EIF2S1, ABCC11, NTRK3, CIDEB, KHSRP, SESN2, TUBB, DSCR8, DDX11L8, ARL6IP5, AVEN, CAPN12,
NAPA, SLC22A20P, PTBP2, ADCK2, MAP3K13, MRPL3, CNTN6, BAP1, MOBP, ITLN2, SETBP1, MAGEC3, CAMLG, RGS1, ZNF365, WNT2B, KAT6A, CIAPIN1, APOL2, EPM2AIP1, MARCHF6, LAPTM4B, S1PR3, UPF2, FLOT1,
RAPH1, KDM6A, KDM4B, SUMO2, YBX3, NSF, KCNT1, NSD3, TMEM123, SLC7A14, SGK1, MLEC, LRFN5, TTI1, SLC30A2, KHDRBS3, NR2F1, PLXNA1, SLC8A2, ARRDC4, RHOU, KLRC2, CACNB3, CFAP53, TRIM28,
RAB36, RNF111, CDA, UBTF, PINK1, SUCLG1, GALNT14, ATP8A2, RCAN2, CLMP, ETFDH, OGDH, CCNY, HLA-DMB, FUZ, CLTRN, MOGAT1, FAT1, EEA1, GLYATL2, MMADHC, KAT6B, ADH6, MYO1D, NHERF2,
WAS, PPP1R3C, SMAD6, VEZT, TMBIM4, GNAZ, IL11RA, ZNF185, PHLPP1, ERCC3, ACKR3, MTNR1B, BAIAP2, TLE3, CREB3L3, SC5D, CHPT1, NDUFA11, TNFRSF10C, MYL1, SOAT1, ANP32A, ERP29, CDCA4, GRIN3B,
SFXN3, SUPT6H, CTNND2, FBLN7, OVGP1, PRSS58, H1-3, EXOC3, PCCB, OTX1, PLP1, EFHD2, PEX6, CA5A, OTOR, GM2A, SNORA25, PDP2, ALDH5A1, MBOAT2, BLOC1S5, S1PR5, VKORC1, CDK5RAP1, MAP3K9,
SFXN1, NR2C2, KIF5B, PSMB5, POLH, AP3S1, C1D, DEFA1B, SLC1A6, PCDH10, RSPO2, WNT9A, TNFAIP8, TTC19, ACOD1, ACTR2, FOXC1, PPP1R9B, KLF7, KDM5D, UFC1, ATP1B4, GPR155, LAMTOR2, CTF1,
NOM1, HMGCS2, KLK10, MAP3K12, CBR3, SLC39A6, PRPS1L1, NCAM2, DEAF1, HMX2, DEFA1, IL12B, SCN11A, SLC22A7, LAMA4, MUTYH, MFRP, EMILIN2, SOX13, GFI1B, WFDC1, MYO1C, NEIL1, FBP1, RPL41,
DDX11, MTREX, ELOVL7, STXBP1, SPTLC3, MAPKAPK3, ATG12, MARCHF7, REEP5, EHMT1, TLE2, TYROBP, SSNA1, RTN4R, TUBD1, BTNL2, EZH1, BLK, DBT, EYA2, SULT1A2, STAB1, KIF13A, MIR214, FZD7,
LRP8, PAFAH1B1, IGKC, G6PC3, ZP2, HEYL, SLC7A5, MXRA5, MMP24, EEF2, ADRM1, TRIB3, CEPT1, HES4, MARVELD2, PLA1A, TNFRSF4, ZNF24, SLC11A2, BCO1, C3orf18, SSR4, IFI44L, TRGV11, ULBP1,
FAM9B, DEFA3, XKR6, SLC35E2B, LHB, NCOA2, SPMIP9, TEX35, OOSP2, IFI27, SLC30A4, PDHB, CTBP2, CYP51A1, SLC17A8, SLC22A6, PHEX, FMO3, FBLN1, OPLAH, TNR, HDAC7, ST3GAL4, SEMA7A, PKIG,
IGHV4-34, MCOLN2, KRT23, ATP5PB, POU4F1, ATP2B1, KIFAP3, ADAM19, TSN, CAPRIN2, OR4M2, SAXO6, CCT2, RANBP2, CLINT1, ATXN2, P4HTM, TUSC2, PDHX, HMGB3, ARL6, FARP2, GLIPR1, MCAT, PDCD11,
NDUFA2, SCAP, PSPH, CYC1, CMTM3, DHCR7, MYOM1, STAG3L3, STAG3L2, STAG3L1, RRAGD, GDF7, PFN1, GLRX5, TPPP, IGF2R, CD244, SIAH1, IGF2BP3, NEU1, SACK1H, NECTIN2, RBL1, RHOF, DLC1,
DNPH1, PGD, RPL32, PLXNB1, MIR210, ADNP, PRDX4, CRYAA, KLHDC3, SLC35B4, SLC2A14, CASQ1, AQP6, SLAMF6, HDAC8, CLK3, THEMIS, GADL1, ZBTB12, TBX4, CASQ2, CNR2, BTBD9, FAH, ADAM33,
ATP8A1, MAP2K2, TNFAIP1, PLA2G15, DENND2D, CYTH2, TMEM69, ARHGEF6, SPG11, GRM7, PRR4, SORL1, GLO1, TAS2R9, TAB2, GP6, SLC25A22, VAT1, ETHE1, NPL, HRK, PPP2R3B, GRIN2A, TMT1A, RIMS3,
ULK1, EP400, BTD, COX6B2, DPF2, ACYP1, NDE1, MAP4K4, RREB1, EEF1AKMT2, NCAN, PPP1R17, DLG5, PLP2, MAGEA12, NAGA, GAGE12F, IQGAP2, NCK2, IGFBP7, CACNA2D2, ARMC1, PSG3, TPPP2, TMSB10,
UMPS, SLC22A8, MCPH1, AIF1, ACYP2, SPARCL1, ADORA2B, CENPE, STAP2, ICOSLG, GPR148, TRIM58, TAF4, GRIN2D, FLRT2, COL4A6, BIN2, DEDD, IGLV3-9, LSR, LIFR, RPAIN, PSME1, TNNT1, ITIH4,
GPLD1, FCGR2A, AEBP1, APOL1, FIGN, TBC1D4, PRUNE1, UNC45A, ITGAD, MAGEB2, SPPL2C, CDC16, GPR132, RAMP3, APLF, SCOC, PFKFB2, PCDH19, SLC39A8, S1PR1, LILRB1, TRIO, BET1, CDKN2C, HLTF,
TULP1, NMB, SCAF8, TP53I3, SCG5, NR2F6, SLC39A14, VANGL2, RFK, DSCC1, AQP9, FGF17, PSG2, HIF3A, LRSAM1, KLF6, FGGY, DUSP5, PLPBP, CNTNAP1, BIN3, CYP26C1, AKR1D1, ATG16L2, ADAMTS4,
BAALC, ASMTL, CD248, RPS6KB2, GOLGA6B, GOLGA6A, CYRIB, TXNDC5, CCL14, RIOK1, SLC5A4, CHRM1, GABBR1, TMEFF1, DCTD, RASSF10, AGK, NR2F2, ST3GAL5, RAE1, HOXD9, TRIM25, ADAM28, CNTN1, SVOPL,
PTPN2, EFHC1, GATM, C5AR2, AACS, SLC26A2, GTF2B, AVPR1A, CDK12, NCAPD3, TMEM59L, EMX1, CYSLTR2, UBASH3A, KATNAL2, OR2D2, COL19A1, CA5B, DDX53, ABCC9, ENPP1, HTR3B, LIMK1, TBX5, AEBP2,
DIRAS3, FBXO15, MRPL40, PRELP, GABRQ, MICB, PLCL1, SMURF2, EBAG9, AKAP5, ECHDC2, CCL15, RNF10, DEXI, POU4F3, FTSJ1, TAS2R4, YWHAE, TXN2, SLC71A1, DNAI1, RECK, TRIM39, CDS2, CDC23,
BTLA, THAP11, EPHA1, MLN, TLE1, PSMD13, CFHR4, KCTD5, USO1, ASL, PTBP1, LRATD2, CNTNAP5, SEMA4A, CLASP1, CLIP2, RNPEP, ZNF395, SMAD9, PREPL, MPV17, ARAP2, SYCN, ASGR2, CCL3L1,
MYADM, HYAL4, CEBPZ, GPRIN2, SRSF10, NMUR2, ETV6, LAT, SLIT2, TNFSF11, MPI, ASPM, CD1E, SLC35D3, CLEC9A, GABRA6, MIOS, NOX3, SYNPO, DNMT3L, COG6, SLC25A6, LPIN2, MUC7, PARD3,
ZNF124, UTP6, CNOT8, KDM1B, RAMP2, SEC24B, AASS, EPYC, JMJD1C, RAMP1, CES2, GP9, SLC7A7, C11orf40, GALE, DDIT4, ASGR1, ELOB, EIF4ENIF1, DDAH1, NDUFB6, PPP2R2C, TAS2R13, PEX7, DCLK3,
HOXA11, PPCS, MAGEA10, C1QTNF6, ASCL3, IL22RA2, CLDN8, STT3A, FNDC3B, PRB3, VENTX, MCOLN3, MX2, NECTIN4, PALLD, RINL, COPS8, AOPEP, RGS4, PARP16, GPC1, USP8, RPE, KDM4C, ARHGAP42,
SNCG, HDX, TRIP12, FLRT3, TRGV7, CACNA1A, SMC6, ADRA1B, PIK3CD, CHL1, MYH6, GRIA4, NUPR1, MRPS12, MYOZ2, GABRB2, MED23, SOX4, ACE2, SIPA1, NUDT21, PLCE1, POLR3A, TRGV8, PIGN,
VDAC1, SPANXA1, SPANXA2, MTUS1, CLTA, SGO1, PEF1, CARD6, SRL, POLR2J, ZNF444, GCNT4, GLRX, WLS, MOCS2, EPHA5, OIT3, GABRD, PRKAB1, UQCRB, MYO5B, TRHR, DACT2, ARRDC3, OR13F1,
CFAP45, AHCY, KLRG1, PRAMEF20, ADRA1A, MAGEA8, SSX2B, KPNA3, DMWD, NDUFS8, PVR, SLC25A20, CNN3, SNRPA1, KSR1, WNT2, MXD3, SLC16A2, KIR2DL3, TMEM54, MBD3, EXOSC10, IL9R, LILRA5, KDM4A,
PGLYRP2, GJA5, SPAG1, COL15A1, KCNA2, SDHAF2, SRPX, CKS1B, POU4F2, BRWD3, SMOX, THAP3, UCK1, ARHGEF17, DNAJA1, SRP68, SUDS3, ANOS1, UCKL1, PXT1, LHX1, ROBO1, PGLS, RAD21, ADAD1,
SHOX, SCIN, GCGR, P2RX1, EIF4B, ZNF347, TMEM70, GPT, GIPC3, ASPA, KRT24, GOLGA2, ACP2, FGR, ATAD5, MYBPC1, VPS54, HAT1, SLC6A15, TMEM74, RPS24, EMX2, HFM1, SELENON, CBR4,
KCNA1, STOML3, VAMP8, PIBF1, TAOK1, HTR1D, PTGDR, MDN1, SPA17, NAV3, ARID3A, SYCE2, TBL3, NSL1, UGT2B15, GAB1, DPPA4, SUV39H1, U2AF1, ST3GAL1, PNPO, RAD51AP1, ATG13, CCNT1, NR0B1,
FSTL3, STAU2, CRTAC1, PLXNB2, TSLIG1, IFT27, TRAF1, PES1, ST6GALNAC2, COL4A1, PSTK, ADAMTS1, SLC6A6, ACOX2, BLOC1S1, IFITM5, FBRS, DOK1, SURF1, CITED1, PAMR1, GAPT, CLCA4, GTPBP4, MEF2C,
CYTH3, RPL10, MAS1, ART1, OXCT2, EIF4G2, BMX, PIPOX, PPOX, ABAT, P2RX3, SMC1A, CEP131, TAF9, H3C6, ADAMTS17, UACA, TRIM4, BNIP1, DUT, NUP85, EEF1B2, ATP1A1, GBP5, TUBB4B,
SKIL, GFPT1, LMX1A, RFX3, SDHB, EVL, NARS1, VGLL4, C1QTNF12, COX15, ARAF, SERPINB5, AGO3, NOB1, LIAS, MAP3K14, SLC4A4, SOX30, RYR2, CACNA1D, CYP27A1, MEGF8, PBX1, SCNN1B, BACE2,
WIPF3, RNASET2, NOS1AP, SLFN12, GATA2, MYCL, MIR212, CDH10, ACVR1, TRERF1, ZNF143, USB1, TSHB, UCK2, SLC25A19, STIL, INTS9, EFNB1, TRPC6, SIGLEC14, C1QBP, WWTR1, VEGFD, FCRLA, EPHA7,
BBOX1, DCLRE1C, SENP3, PCLO, DISP2, LMO7, MYO3A, ESYT2, H3C3, GGN, SENP1, DSE, H3C10, DSEL, PRSS22, EVI5, SLC9A7, PTK2B, EPHB6, RASD1, CEBPE, SYPL1, ZIC3, MRPL11, CLPB,
IFNL2, CEBPG, TGFA, HEMGN, LY6H, MEOX1, COPA, BBC3, CPNE4, RNMT, ALG5, EHMT2, ACVR2A, ZNF217, ELK4, LDLRAP1, GJC1, VIPR1, L3MBTL3, SCN9A, MYO6, H3C1, CLCN3, GOLM1, NNAT,
NFKBIE, NR5A2, FOXH1, ASAH2, ERAP2, TPMT, FUT7, ZNF32, HNRNPD, REST, FBXO8, MARK4, CA10, PYGO2, KCTD7, NUSAP1, VPS4B, GINS4, HIRA, RPN2, SMARCB1, CCT7, NOXA1, HLA-F, HCG4P11,
CEP41, SLC25A40, COLEC12, LRBA, HSP90AB1, VLDLR, AP5Z1, NDUFB11, PRNT, CD101, CCNG1, SEMA4D, DYRK2, UGT2B11, ATP2C2, JDP2, IRF7, ST8SIA2, MAP2K5, TFF3, TMPRSS4, SLC31A1, NDC1, BATF2, OLFM4,
AMER1, RAD51C, PSMA2, ADAMTS5, PDE6C, COXFA4L3, VPS13B, MUC6, RBPMS, SERPINA7, SLC38A2, KNTC1, PIH1D1, GLYATL1, PPP1R3A, FMN1, UNC13D, GCNT1, CREB3L2, ADAM2, CENPA, MIR130B, ELK3, PSG5, ALDH1L1,
PKP4, VPS41, ACER3, STRA6, HARS1, STK40, IFNA13, THAP1, OTUB1, DOCK7, NIT1, F11R, CFLAR, CSMD3, CRB1, HPSE2, DPPA2, CAPN5, TRPC4, ZFY, LIN54, CPB2, TRGV2, ADORA1, INPP5B,
SLC26A8, RMI2, CDC42EP5, USP12, SLC6A11, CPAP, AFM, SCRT1, ARHGAP29, ALAD, NUP133, PPP6R1, NEFM, H1-2, MATN1, SUSD2, CRB3, LCE1D, HINT1, ZNF410, GALP, GFRA4, WTIP, SLC16A7, PTPN13,
CHSY3, HES2, PSMD2, FXYD4, KLHL21, CYB5R3, HK2, NUDT6, IGBP1, FKBP7, GCNT2, ALDH1B1, CD8A, RCHY1, ZEB2, FKBP9, LAD1, IFIH1, TRAF2, CHRNB1, FKBP15, PCSK1, CHST11, GJA3, STAM,
SDS, ADAMTS10, DERA, RAD54L, TADA1, MUC17, TMPO, PPP1R10, PICALM, ITGA7, MOB1A, SLC29A2, CLEC4G, TNFRSF13B, PLEKHG5, UBE2T, IFNAR2, PDE1A, AARD, CBLIF, CHRNB4, SPHK2, TERF1, GPBAR1, INVS,
CHERP, CBFA2T3, MAZ, DCC, PWP1, PDGFC, RRM2B, GSTO2, DVL1, MCM3, DGKG, GNAO1, NDUFB9, SLBP, MUC3A, NPAT, PTPRF
